Gap junction protein (GJP)
Therapeutic Target Database, clinical trial target



Drugs by highest clinical status
Phase 2: ROTIGAPTIDE (modulator); Danegaptide (modulator)
